GO term: cAMP response element binding
Species: Macaca mulatta
Database: Gene Ontology annotations
Description: Binding to a cyclic AMP response element (CRE), a short palindrome-containing sequence found in the promoters of genes whose expression is regulated in response to cyclic AMP.
Identifier: GO:0035497
Synonyms: cAMP-responsive element binding; CRE binding; cyclic AMP response element binding; cyclic-AMP response element binding; cyclic-AMP-responsive element binding
Parent terms: is a RNA polymerase II cis-regulatory region sequence-specific DNA binding
Aspect: molecular function
Evidence codes: IBA biological aspect of ancestor; IEA electronic annotation; ISS sequence or structural similarity

Genes annotated directly (7):
- ATF2 (activating transcription factor 2): enables, IBA; IEA
- ATF7 (activating transcription factor 7): enables, IBA
- CREB1 (cAMP responsive element binding protein 1): enables, IBA; IEA
- CREB3L1 (cAMP responsive element binding protein 3 like 1): enables, IBA
- CREB3L2 (cAMP responsive element binding protein 3 like 2): enables, IBA; IEA
- CREB5 (cAMP responsive element binding protein 5): enables, IBA
- HMGA2 (high mobility group AT-hook 2): enables, ISS

Genes annotated directly: enables, IEA (4):
JUN NR4A3 ATF4 E4F1
